Organism: Mus musculus
Source: miEAA, miRTarBase mature

microRNAs (6):
mmu-miR-181a-5p mmu-miR-3067-5p mmu-miR-329-3p mmu-miR-362-3p mmu-miR-466i-3p mmu-miR-692

microRNA set: Rad54l2
